microRNA set: AGUGCAA
Species: Gallus gallus
Database: miEAA, miRBase Seed family mature

microRNAs (6):
- gga-miR-130b-3p
- gga-miR-301b-3p
- gga-miR-301a-3p
- gga-miR-130c-3p
- gga-miR-130a-3p
- gga-miR-454-3p
